Organism: Saccharomyces cerevisiae S288C
Source: Saccharomyces Genome Database phenotype annotations

Genes whose perturbation gives this phenotype (1):
- PDR3 (drug-responsive transcription factor PDR3): null, classical genetics PMID:18366703

Phenotype: resistance to chemicals: decreased (pterostilbene)
Parent terms: is a resistance to chemicals: decreased
